Organism: Homo sapiens
Source: GenCC gene-disease validity submissions

Genes (1):
- PLA2G5 (phospholipase A2 group V): limited (autosomal recessive, Ambry Genetics); supportive (autosomal recessive, Orphanet) PMID:22137173; definitive (autosomal recessive, G2P) PMID:22137173; strong (autosomal recessive, PanelApp Australia) PMID:22137173

Disease: familial benign flecked retina
Identifier: MONDO:0009235
